# cortical microtubule

Organism: Gallus gallus
Source: Gene Ontology annotations
Aspect: cellular component
Evidence codes: IEA electronic annotation

Arrays of microtubules underlying and connected to the plasma membrane in the cortical cytosol.

Genes annotated directly (1):
- NUMA1 (nuclear mitotic apparatus protein 1): located in, IEA

Identifier: GO:0055028
Parent terms: is a cytoplasmic microtubule; part of cortical microtubule cytoskeleton
